# resistance to chemicals: decreased (fluphenazine)

Organism: Saccharomyces cerevisiae S288C
Source: Saccharomyces Genome Database phenotype annotations

Genes whose perturbation gives this phenotype (2):
- MCD4 (mannose-ethanolamine phosphotransferase MCD4): conditional, classical genetics PMID:3536873
- PDR5 (ATP-binding cassette multidrug transporter PDR5): null, classical genetics PMID:7882421

Parent terms: is a resistance to chemicals: decreased
